# DAPK2 (death associated protein kinase 2)

Organism: Homo sapiens
Source: KEA3, GTEx.coexp library
Content: genes co-expressed with the kinase across GTEx samples

Co-expressed genes (300):
ABHD11, ACAD8, ACSF2, ACTN2, ADCY10P1, ADPRHL1, AFF1, AK1, AKAP13, AKT2, ALPK2, ANKRD20A8P, ANKRD9, ANXA3, ARAF, ARAP3, ASAH1, ATP11A, ATP13A4, ATP2A2, ATP8A1, BCL2L11, BMF, BMP8A, C16orf89,
C19orf47, C2orf68, CATIP, CFLAR, CFLAR-AS1, CHCHD10, CISH, CKMT2, CLIC5, CMYA5, CNKSR1, COL23A1, COL4A3, COL4A4, CORO6, COX6A2, COX7A1, CPQ, CPT1B, CPVL, CRYGN, CSGALNACT1, CTSB, DEFB131A, DHRS7C,
DNASE1L1, DRC8, DUOX2, ECI1, ENTREP1, EPOR, ESAM, ESRRA, EXOC6, FABP3, FAM78A, FBXO40, FITM1, FLT4, FOXE1, FREM2, FSD2, GAB3, GAL3ST3, GGT2P, GGT3P, GLCCI1, GMEB2, GNG5, GOLGA8M,
GOLGA8Q, GPAT3, GRK1, GSTK1, HHATL, HHEX, HIRA, HOOK3, HRC, HSPB3, HSPBAP1, IGFN1, IL15, INPP5J, INPP5K, ISCA2, ITSN2, IVD, IYD, KCNJ15, KCNJ16, KDM1B, KDM4B, KLHL14, KLHL24,
KLHL8, KRT7-AS, LARP4B, LCN12, LDB3, LIMD1, LINC-PINT, LINC00847, LINC01444, LINC01508, LINC01571, LINC01880, LINC01886, LINC01954, LINC02036, LIPG, LMOD2, LNCNEF, LONRF3, LPCAT2, LRP2, LRP5L, LRRC2, LUCAT1, MAPKAPK2,
MAPKAPK3, MB, MBD6, MCRS1, MDS2, MHENCR, MINDY1, MIR3907, MLX, MMP15, MNMIP1, MPPE1, MROH1, MRPS25, MTMR14, MUC15, MYBPHL, MYL12A, MYL4, MYL7, MYO18B, MYOM1, MYOM2, MYOM3, MYOZ2,
NALF2, NDUFB11, NFYC, NKX2-1, NKX2-1-AS1, NMNAT1, NMRK2, NPNT, NUDT22, OBSCN, OGDH, PAK6-AS1, PANK4, PAPOLG, PARM1, PARP8, PAX8, PBX4, PDE7A, PDE8B, PDLIM1, PEBP4, PFKFB2, PHF20L1, PHYKPL,
PKHD1L1, PLA2G15, PLA2G6, PLA2R1, PLEKHH1, PLGRKT, PLPP7, PLVAP, PMF1, POLM, PPARGC1A, PPP1R13B, PPP2R3B, PPP3CB-AS1, PPP6R3, PRKCQ, PRKX, PRSS45P, PRTG, PRUNE1, PTCSC2, PXDNL, PXN, RAB11B, RAF1,
RALGAPA2, RASSF4, RBM24, RCBTB1, RGL3, RILP, RILPL1, RIPK3, RMST, RNF144B, RRAGD, RRM2B, S100A1, SALL4, SCARF1, SDR39U1, SFTA3, SGCG, SH2D3C, SH3BP5-AS1, SHISA2, SLC12A8, SLC16A5, SLC17A5, SLC25A29,
SLC26A4, SLC26A7, SLC29A2, SLC4A11, SLC4A5, SLC5A8, SLCO2A1, SLN, SMCO4, SMPX, SNRNP35, SNX1, SNX22, SPAG7, SPRING1, SRL, SSH2, ST3GAL1, STYXL2, SUCNR1, SYNPO2L, SYTL3, TAF8, TAFAZZIN, TANGO2,
TAPBPL, TBL1Y, TBX5, TCAP, TCP11L2, TFEB, TFF3, TG, TM6SF1, TMED1, TMEM143, TMEM182, TMEM234, TMEM243, TMLHE, TNNC1, TNNT2, TPMT, TPO, TRAK1, TRIB1, TRIM45, TRMO, TRMT2B, TRPT1,
TSHR, TSTD1, TTN-AS1, TWF2, TXNL1, U2AF1L4, UBE2B, UBE2D1, UBR2, UNC45B, UQCC5, USP49, USP54, VEGFA, WDR72, ZBED2, ZFAND2B, ZNF114, ZNF274, ZNF438, ZNF486, ZNF672, ZNF804B, ZNF808, ZNF865
